Organism: Xenopus laevis
Source: Gene Ontology annotations
Aspect: biological process
Evidence codes: IEA electronic annotation; ISS sequence or structural similarity

Genes annotated directly (1):
- smdt1.S (single-pass membrane protein with aspartate-rich tail 1 S homeolog): acts upstream of or within, IEA; ISS

Genes annotated directly: acts upstream of or within, IEA (5):
micu2.L, micu3.L, smdt1.L, micu2.S, micu1.S

GO term: calcium import into the mitochondrion
A process in which a calcium ion (Ca2+) is transported from the cytosol into the mitochondrial matrix.
Identifier: GO:0036444
Synonyms: calcium ion transmembrane import into mitochondrion; mitochondrial calcium uptake
Parent terms: is a mitochondrial calcium ion transmembrane transport
